# DNA/RNA helicase activity

Organism: Dictyostelium discoideum
Source: Gene Ontology annotations
Aspect: molecular function
Evidence codes: ISS sequence or structural similarity

Unwinding of a DNA/RNA duplex, i.e. a double helix in which a strand of DNA pairs with a complementary strand of RNA, driven by ATP hydrolysis.

Genes annotated directly (1):
- ddx1 (DEAD/DEAH box helicase): enables, ISS

Identifier: GO:0033677
Synonyms: ATP-dependent DNA/RNA helicase activity
Parent terms: is a helicase activity; is a ATP-dependent activity, acting on DNA; is a ATP-dependent activity, acting on RNA; is a catalytic activity, acting on RNA
